myofibroblast differentiation
Macaca mulatta, Gene Ontology annotations

The process in which an undifferentiated cell acquires the features of a myofibroblast cell.

Identifier: GO:0036446
Synonyms: myofibroblast cell differentiation
Parent terms: is a cell differentiation
Aspect: biological process
Evidence codes: IEA electronic annotation

Genes annotated directly (1):
- TGFBR1 (transforming growth factor beta receptor 1): involved in, IEA
